BIOCARTA_PPARA_PATHWAY
Homo sapiens, MSigDB 2026.2.Hs, BioCarta pathways

Mechanism of Gene Regulation by Peroxisome Proliferators via PPARa(alpha). The most recognized mechanism by which peroxisome proliferators regulated gene expresssion is through a PPAR/RXR heterodimeric complex binding to a peroxisome proliferator-response element (PPRE) (classical mechanism). However, there are the possibility of several variations on this theme: 1). The peroxisome proliferator interacts with PPAR that preexists as a DNA complex with associated corepressors proteins. The interaction with ligand causes release of the corepressor and association with a coactivator, resulting in the classical mechanism. 2). The peroxisome proliferator interacts with PPAR as a soluble member of the nucleus. The binding of ligand results in RXR heterodimerization, DNA binding and coactivator recruitment. 3). In this scenario, PPAR exists in the cytosol, perhaps complexed to heat shock protein 90 and/or other chaperones. Binding of peroxisome proliferator causes a conformational change and translocation into the nucleus. Scenarios 4 and 5 require regulation of gene expression via non-classical mechanisms: 4). PPAR is capable of interacting with, and forming DNA binding heterodimers with, several nuclear receptors including the thyroid hormone receptor. The binding site for this non-RXR heterodimer need not be the classic DR-1 motif found in the PPRE. 5). PPAR may participate in the regulation of gene expression witout binding to DNA. By association with transcription factors such as c-jun or p65, PPAR diminishes the ability of AP1 or NFB to bind to their cognate DNA sequences, respectively. Also shown in this scheme are two means to modify the peroxisome proliferator response. Most importantly, growth factor signaling has a pronounced affect on PPAR via post-translational modification. PPAR is a phosphoprotein and its activity is affected by insulin. Several kinase pathways affects PPARa's activity, although the specific kinases and phosphorylation sites have not been conclusively determined.

Members (52):
FABP1, PRKCB, NFKBIA, CREBBP, MAPK3, NCOR2, RELA, MED1, APOA1, APOA2, PRKAR2A, SP1, PIK3CA, TNF, PRKACG, STAT5A, PIK3CG, NCOR1, PRKAR2B, HSD17B4, PIK3R1, PRKAR1B, PRKAR1A, PPARA, HSP90AA1,
DUT, PPARGC1A, ACOX1, EP300, PDGFA, MRPL11, JUN, NOS2, EHHADH, LPL, ME1, MAPK1, NRIP1, RXRA, CITED2, NCOA1, NR0B2, SRA1, PTGS2, PRKACB, RB1, PRKCA, NR1H3, MYC, STAT5B,
DUSP1, HSPA1A
